microRNA set: Hyperalgesia
Species: Rattus norvegicus
Database: miEAA, MNDR precursor

microRNAs (21):
rno-let-7b rno-mir-1 rno-mir-100 rno-mir-133a rno-mir-146b rno-mir-148b rno-mir-15b rno-mir-181d rno-mir-183 rno-mir-186 rno-mir-19a rno-mir-20a rno-mir-20b rno-mir-23a rno-mir-26b rno-mir-30a rno-mir-30e rno-mir-34a rno-mir-384 rno-mir-423 rno-mir-494
